Organism: Homo sapiens
Source: Harmonizome dataset OMIM Gene-Disease Associations
Set type: phenotype
Association: gene-phenotype associations by literature evidence for phenotype-causing gene mutations
Measurement: association by literature curation

Genes (1):
DISC2

Gene set: schizophrenia
A major psychotic disorder characterized by abnormalities in the perception or expression of reality. It affects the cognitive and psychomotor functions. Common clinical signs and symptoms include delusions, hallucinations, disorganized thinking, and retreat from reality.. A severe emotional disorder of psychotic depth characteristically marked by a retreat from reality with delusion formation, HALLUCINATIONS, emotional disharmony, and regressive behavior. (Experimental Factor Ontology, EFO_0000692)
Link: http://www.omim.org/entry/181500
